Compounds and their targets, DGIdb
Organism: Homo sapiens
Each line gives the genes, then the name.

MUC1 (TTD) -> CAR-T cells targeting MucI
MUC1 (TTD) -> MUC-1 dendritic cancer vaccine
MUC1 (TTD) -> CART-Muc1 cells
MUC1 (TTD, TdgClinicalTrial) -> YTTRIUM (90Y) CLIVATUZUMAB TETRAXETAN
MUC1 (TTD, TdgClinicalTrial) -> GO-203-2C
MUC1 (TdgClinicalTrial) -> BREVAREX MAB
MUC1 (binder; ChEMBL) -> AS-1403
MUC1 (binder; ChEMBL) -> EPITUMOMAB CITUXETAN
MUC1 (binder; ChEMBL) -> CMB-401
MUC1 (binder; ChEMBL) -> PEMTUMOMAB
MUC1 (binder; ChEMBL) -> CANTUZUMAB RAVTANSINE
MUC1 (binder; ChEMBL) -> HUPAM4
MUC1 (binder; ChEMBL) -> EPITUMOMAB
MUC1 (binder; ChEMBL, TTD) -> SAR-566658
MUC1 (inhibitor; ChEMBL, TTD) -> GATIPOTUZUMAB
MUC1 (other/unknown; ChEMBL) -> HUHMFG1
MUC1 (other/unknown; ChEMBL) -> AR-20.5
MUC1 (other/unknown; ChEMBL, TTD, TdgClinicalTrial) -> SONTUZUMAB
MUC1 (vaccine; ChEMBL, TTD) -> EMEPEPIMUT-S
MUC1 (vaccine; TALC) -> BLP25 LIPOSOME VACCINE STIMUVAX
MUC16 (NCI) -> BUSERELIN ACETATE
MUC16 (TTD) -> JCAR020
MUC16 (binder; ChEMBL) -> IGOVOMAB
MUC16 (other/unknown; ChEMBL, NCI, TTD, TdgClinicalTrial) -> OREGOVOMAB
MUC16 (other/unknown; ChEMBL, TTD, TdgClinicalTrial) -> ABAGOVOMAB
MUC2 (NCI) -> GPI-0100
MUC5AC (TTD) -> KLS-0611
MUC5AC (binder; ChEMBL) -> YTTRIUM Y 90 CLIVATUZUMAB TETRAXETAN
MUC5AC (binder; ChEMBL) -> CLIVATUZUMAB TETRAXETAN
MUC5AC (other/unknown; ChEMBL); XK (TTD) -> ENSITUXIMAB
MVD (inhibitor; GuideToPharmacology) -> ANALOG 3 [VLATTAS ET AL., 1996]
MVD (inhibitor; GuideToPharmacology) -> 6-FLUOROMEVALONATE PYROPHOSPHATE
MVD (inhibitor; GuideToPharmacology) -> P'-GERANYL 2-FLUOROMEVALONATE 5-DIPHOSPHATE
MVD (inhibitor; GuideToPharmacology) -> DIPHOSPHOGLYCOLYL PROLINE
MVD (inhibitor; GuideToPharmacology) -> 6-FLUOROMEVALONATE 5-DIPHOSPHATE
MVK (inhibitor; GuideToPharmacology) -> DOLICHOL PHOSPHATE
MVK (inhibitor; GuideToPharmacology) -> DIMETHYLALLYL DIPHOSPHATE
MVK (inhibitor; GuideToPharmacology) -> FARNESYL THIODIPHOSPHATE
MVK (inhibitor; GuideToPharmacology) -> FARNESOL
MVK (inhibitor; GuideToPharmacology) -> GERANYL DIPHOSPHATE
